Organism: Caenorhabditis elegans
Source: WormEnrichr library Coexpression Predicted GO Biological Process 2018
Set type: genes predicted for the term from their co-expression with genes already linked to it

Genes (200):
rbf-1, dop-5, dgk-1, cmk-1, madd-2, snf-1, lim-4, fmi-1, C56G2.4, egl-30, ceh-30, zag-1, grdn-1, egl-2, glc-3, mig-10, zoo-1, clip-1, syd-2, rrc-1, syg-1, che-3, dop-1, dyn-1, unc-7,
cka-2, unc-43, frm-2, lad-2, unc-73, che-12, ten-1, unc-9, cdh-3, unc-6, Y67D8C.9, jac-1, snt-3, B0198.3, clec-78, atgp-1, ceh-34, unc-13, sma-9, ceh-17, frm-3, ceh-6, stn-1, ajm-1, C24A8.6,
asd-2, klc-2, unc-70, unc-86, hbl-1, glr-1, egl-44, mig-15, gei-4, qui-1, madd-4, unc-103, lin-11, crb-1, unc-80, bug-1, cls-3, cal-4, mapk-15, jmjd-3.1, ceh-31, unc-2, efn-2, sax-3, sup-37,
F47G4.4, rab-28, ubc-17, hlh-30, dgn-1, ddr-1, abts-3, jnk-1, lin-17, ftt-2, cam-1, afd-1, ptrn-1, sad-1, tpa-1, vab-3, ldb-1, olrn-1, pha-4, elks-1, gar-2, twk-17, aex-3, col-76, unc-18,
gid-2, ptl-1, unc-115, gbb-1, sdn-1, ebax-1, ceh-20, dsh-1, pros-1, zfh-2, hst-3.2, dyf-1, coh-1, unc-79, trk-1, rpm-1, aat-3, unc-44, apl-1, sol-1, acy-1, nab-1, nsy-1, unc-41, M03C11.1,
lgc-39, ceh-24, daf-19, egl-46, tyra-3, unc-33, dpy-23, ast-1, unc-51, rgs-1, cfi-1, plx-2, unc-14, slo-1, plc-1, lin-59, daf-3, shn-1, magi-1, lim-7, sem-4, lin-14, dep-1, unc-30, gpa-7,
egl-19, F10E7.9, unc-5, unc-10, dlg-1, dma-1, marc-5, unc-53, unc-36, sup-26, zfp-1, exc-7, ptp-3, daf-5, alg-1, rhgf-2, che-2, cdka-1, gpb-1, kal-1, apa-2, sup-12, mab-20, hlb-1, twf-2,
let-526, jph-1, spc-1, mec-8, gbb-2, lrch-1, osm-5, syd-1, rgs-3, dop-6, syg-2, dys-1, cpna-5, osm-12, pag-3, toca-1, myrf-2, cwn-1, ttx-1, nhr-3, tbx-2, hif-1, cgef-1, ccb-1, F14B4.1

Set: regulation of neuron differentiation (GO:0045664)
